# SCAI

Organism: Homo sapiens
Source: Harmonizome dataset Pathway Commons Protein-Protein Interactions
Set type: interacting protein
Association: protein-protein associations from low-throughput or high-throughput protein-protein interaction data
Measurement: association by data aggregation

suppressor of cancer cell invasion. This gene encodes a regulator of cell migration. The encoded protein appears to function in the RhoA (ras homolog gene family, member A)-Dia1 (diaphanous homolog 1) signal transduction pathway. Alternatively spliced transcript variants have been described. [provided by RefSeq, Feb 2010] (NCBI Entrez Gene Database, 286205)

Genes (84):
- RLF (RLF zinc finger)
- SENP7 (SUMO specific peptidase 7)
- RBBP7 (RB binding protein 7, chromatin remodeling factor)
- ZNF764 (zinc finger protein 764)
- RPL26 (ribosomal protein L26)
- ZNF324B (zinc finger protein 324B)
- CHAMP1 (chromosome alignment maintaining phosphoprotein 1)
- NARF (nuclear prelamin A recognition factor)
- ZNF585B (zinc finger protein 585B)
- ZMYM3 (zinc finger MYM-type containing 3)
- CHAF1B (chromatin assembly factor 1 subunit B)
- EHMT1 (euchromatic histone lysine methyltransferase 1)
- ZNF302 (zinc finger protein 302)
- ZNF569 (zinc finger protein 569)
- CBX3 (chromobox 3)
- TRIM28 (tripartite motif containing 28)
- ZNF45 (zinc finger protein 45)
- ZNF585A (zinc finger protein 585A)
- ZNF483 (zinc finger protein 483)
- ZNF280D (zinc finger protein 280D)
- MIS12 (MIS12 kinetochore complex component)
- ADNP (activity dependent neuroprotector homeobox)
- NSL1 (NSL1 component of MIS12 kinetochore complex)
- DSN1 (DSN1 component of MIS12 kinetochore complex)
- SUV39H2 (SUV39H2 histone lysine methyltransferase)
- ZNF518A (zinc finger protein 518A)
- ZNF773 (zinc finger protein 773)
- CBX5 (chromobox 5)
- LRIF1 (ligand dependent nuclear receptor interacting factor 1)
- SMARCA2 (SWI/SNF related BAF chromatin remodeling complex subunit ATPase 2)
- RPL26L1 (ribosomal protein L26 like 1)
- CHAF1A (chromatin assembly factor 1 subunit A)
- ZNF552 (zinc finger protein 552)
- ZNF195 (zinc finger protein 195)
- KPNA4 (karyopherin subunit alpha 4)
- ZNF264 (zinc finger protein 264)
- ZNF462 (zinc finger protein 462)
- ZNF324 (zinc finger protein 324)
- ZNF724 (zinc finger protein 724)
- ZNF689 (zinc finger protein 689)
- KPNA2 (karyopherin subunit alpha 2)
- PRR14 (proline rich 14)
- CDCA8 (cell division cycle associated 8)
- PPP2CA (protein phosphatase 2 catalytic subunit alpha)
- ZNF8 (zinc finger protein 8)
- PMF1 (polyamine modulated factor 1)
- ZNF688 (zinc finger protein 688)
- EHMT2 (euchromatic histone lysine methyltransferase 2)
- ZNF566 (zinc finger protein 566)
- ZNF747 (zinc finger protein 747)
- BCL7A (BAF chromatin remodeling complex subunit BCL7A)
- ZNF274 (zinc finger protein 274)
- CBX1 (chromobox 1)
- ZFP82 (ZFP82 zinc finger protein)
- RANBP17 (RAN binding protein 17)
- ZFP1 (ZFP1 zinc finger protein)
- POGZ (pogo transposable element derived with ZNF domain)
- ZNF620 (zinc finger protein 620)
- SGO1 (shugoshin 1)
- MAP7D3 (MAP7 domain containing 3)
- RBBP4 (RB binding protein 4, chromatin remodeling factor)
- ZNF227 (zinc finger protein 227)
- SMARCA4 (SWI/SNF related BAF chromatin remodeling complex subunit ATPase 4)
- ACTL6A (actin like 6A)
- AHDC1 (AT-hook DNA binding motif containing 1)
- PPP2R5A (protein phosphatase 2 regulatory subunit B'alpha)
- ZNF829 (zinc finger protein 829)
- AURKB (aurora kinase B)
- SUZ12 (SUZ12 polycomb repressive complex 2 subunit)
- RPL5 (ribosomal protein L5)
- PPP2R5E (protein phosphatase 2 regulatory subunit B'epsilon)
- IPO8 (importin 8)
- TIMM50 (translocase of inner mitochondrial membrane 50)
- INCENP (inner centromere protein)
- MAU2 (MAU2 sister chromatid cohesion factor)
- KPNA3 (karyopherin subunit alpha 3)
- ZNF625 (zinc finger protein 625)
- WIZ (WIZ zinc finger)
- SUV39H1 (SUV39H1 histone lysine methyltransferase)
- ZNF460 (zinc finger protein 460)
- PPP2CB (protein phosphatase 2 catalytic subunit beta)
- ZNF568 (zinc finger protein 568)
- NIPBL (NIPBL cohesin loading factor)
- ZNF649 (zinc finger protein 649)

Link: http://www.ncbi.nlm.nih.gov/gene/286205
